Organism: Homo sapiens
Source: Harmonizome dataset HMDB Metabolites of Enzymes
Set type: metabolite
Association: protein-metabolite associations by manual literature curation
Measurement: association by literature curation

Genes (34):
APOA1, CPT1A, LPL, APOA5, MOGAT1, DGAT1, LIPG, LIPE, APOC3, CD36, PNLIP, MOGAT2, P4HB, MGLL, LIPC, DGAT2, CEL, SLC27A1, CETP, APOB, CPT1B, PLB1, APOE, APOA4, PNLIPRP1,
CES1, LIPF, MTTP, CPT2, PNPLA4, PNPLA3, MOGAT3, LIPA, PNLIPRP2

Gene list: TG(22:1(13Z)/20:3n6/22:1(13Z))
Link: http://www.hmdb.ca/metabolites/HMDB51714
